PMC6547541-13059 2019 1713 MOESM2 ESM.xlsx-Deg DN-Unnamed 23
Homo sapiens, Enrichr library Rummagene signatures

Study: PMC6547541
Set type: gene sets mined from supplementary tables of open-access papers
Resource: https://rummagene.com/

Labelled down (50):
- SMARCD2 (SWI/SNF related BAF chromatin remodeling complex subunit D2)
- NME2 (NME/NM23 nucleoside diphosphate kinase 2)
- IRF7 (interferon regulatory factor 7)
- TOB2 (transducer of ERBB2, 2)
- SHC1 (SHC adaptor protein 1)
- RBPJ (recombination signal binding protein for immunoglobulin kappa J region)
- MYBBP1A (MYB binding protein 1a)
- NME1-NME2 (NME1-NME2 readthrough)
- RPS2 (ribosomal protein S2)
- RBM39 (RNA binding motif protein 39)
- MAP3K5 (mitogen-activated protein kinase kinase kinase 5)
- KLF6 (KLF transcription factor 6)
- SLC9A1 (solute carrier family 9 member A1)
- ZBTB7A (zinc finger and BTB domain containing 7A)
- HNRNPUL1 (heterogeneous nuclear ribonucleoprotein U like 1)
- POLD1 (DNA polymerase delta 1, catalytic subunit)
- TARBP2 (TARBP2 subunit of RISC loading complex)
- SMARCD1 (SWI/SNF related BAF chromatin remodeling complex subunit D1)
- PSMB10 (proteasome 20S subunit beta 10)
- MRTFA (myocardin related transcription factor A)
- PIWIL2 (piwi like RNA-mediated gene silencing 2)
- HIF1A (hypoxia inducible factor 1 subunit alpha)
- RPLP0 (ribosomal protein lateral stalk subunit P0)
- SETD7 (SET domain containing 7, histone lysine methyltransferase)
- PSMD3 (proteasome 26S subunit, non-ATPase 3)
- WDR77 (WD repeat domain 77)
- NUP85 (nucleoporin 85)
- OTUD7B (OTU deubiquitinase 7B)
- SIRT6 (sirtuin 6)
- PIM1 (Pim-1 proto-oncogene, serine/threonine kinase)
- ZFHX3 (zinc finger homeobox 3)
- RAF1 (Raf-1 proto-oncogene, serine/threonine kinase)
- SRCAP (Snf2 related CREBBP activator protein)
- ZBTB16 (zinc finger and BTB domain containing 16)
- TRIB1 (tribbles pseudokinase 1)
- NOS1 (nitric oxide synthase 1)
- NME2P1 (NME2 pseudogene 1)
- POLR2H (RNA polymerase II, I and III subunit H)
- OTX1 (orthodenticle homeobox 1)
- PINK1 (PTEN induced kinase 1)
- UBXN2A (UBX domain protein 2A)
- H1-2 (H1.2 linker histone, cluster member)
- NACC1 (nucleus accumbens associated 1)
- FZD2 (frizzled class receptor 2)
- MYBL2 (MYB proto-oncogene like 2)
- JUN (Jun proto-oncogene, AP-1 transcription factor subunit)
- KDM4A (lysine demethylase 4A)
- SAMHD1 (SAM and HD domain containing deoxynucleoside triphosphate triphosphohydrolase 1)
- RPLP0P6 (ribosomal protein lateral stalk subunit P0 pseudogene 6)
- NFKBIB (NFKB inhibitor beta)
